Organism: Mus musculus
Source: SMPDB, Enrichment Map gene sets
Note: members projected from human orthologs

Genes (37):
- Aco1 (aconitase 1)
- Cs (citrate synthase)
- Dhtkd1 (dehydrogenase E1 and transketolase domain containing 1)
- Dlat (dihydrolipoamide S-acetyltransferase)
- Dld (dihydrolipoamide dehydrogenase)
- Dlst (dihydrolipoamide S-succinyltransferase)
- Eno1b (enolase 1B, retrotransposed)
- Fh1 (fumarate hydratase 1)
- G6pdx (glucose-6-phosphate dehydrogenase X-linked)
- Gls (glutaminase)
- Glud1 (glutamate dehydrogenase 1)
- Gpi1 (glucose-6-phosphate isomerase 1)
- Hk1 (hexokinase 1)
- Idh1 (isocitrate dehydrogenase 1 (NADP+), soluble)
- Idh3a (isocitrate dehydrogenase 3 (NAD+) alpha)
- Mdh1 (malate dehydrogenase 1, NAD (soluble))
- Mpc1 (mitochondrial pyruvate carrier 1)
- Pcx (pyruvate carboxylase)
- Pdha1 (pyruvate dehydrogenase E1 alpha 1)
- Pdhb (pyruvate dehydrogenase (lipoamide) beta)
- Pfkp (phosphofructokinase, platelet)
- Pgam2 (phosphoglycerate mutase 2)
- Pgd (phosphogluconate dehydrogenase)
- Pgk1 (phosphoglycerate kinase 1)
- Pgls (6-phosphogluconolactonase)
- Pkm (pyruvate kinase, muscle)
- Rpia (ribose 5-phosphate isomerase A)
- Sdha (succinate dehydrogenase complex, subunit A, flavoprotein (Fp))
- Sdhb (succinate dehydrogenase complex, subunit B, iron sulfur (Ip))
- Sdhc (succinate dehydrogenase complex, subunit C, integral membrane protein)
- Sdhd (succinate dehydrogenase complex, subunit D, integral membrane protein)
- Slc16a4 (solute carrier family 16 (monocarboxylic acid transporters), member 4)
- Slc2a1 (solute carrier family 2 (facilitated glucose transporter), member 1)
- Suclg1 (succinate-CoA ligase, GDP-forming, alpha subunit)
- Suclg2 (succinate-Coenzyme A ligase, GDP-forming, beta subunit)
- Taldo1 (transaldolase 1)
- Tktl2 (transketolase-like 2)

Pathway: Warburg Effect
Identifier: SMP0087420
